Organism: Homo sapiens
Source: Human Protein Atlas

Genes (329):
- AC141272.1: (group enriched, 52.4 nTPM)
- AGFG2: (tissue enriched, 272.4 nTPM)
- ALDH18A1: (tissue enhanced, 113.1 nTPM)
- ALDH1L2: (group enriched, 12.2 nTPM)
- ALDH3A1: (tissue enhanced, 117.1 nTPM)
- AMTN: (tissue enhanced, 6.2 nTPM)
- AMY1A: (tissue enriched, 7769.4 nTPM)
- AMY1B: (tissue enriched, 9825.3 nTPM)
- AMY1C: (tissue enriched, 7880.0 nTPM)
- ANKRD36C: (tissue enhanced, 14.6 nTPM)
- APCDD1L: (tissue enhanced, 18.1 nTPM)
- AQP5: (tissue enhanced, 586.3 nTPM)
- ARFGEF3: (tissue enhanced, 17.0 nTPM)
- ARHGAP8 (Rho GTPase activating protein 8): (tissue enhanced, 21.9 nTPM)
- ASCL2: (tissue enhanced, 7.6 nTPM)
- ASCL3: (tissue enriched, 9.5 nTPM)
- ATP13A5: (group enriched, 11.0 nTPM)
- ATP2A3: (tissue enhanced, 174.6 nTPM)
- ATP2B2: (tissue enhanced, 31.3 nTPM)
- ATP2C2: (tissue enhanced, 19.1 nTPM)
- ATP6V0A4: (group enriched, 73.9 nTPM)
- ATP6V1B1: (group enriched, 131.8 nTPM)
- ATP6V1C2 (ATPase H+ transporting V1 subunit C2): (tissue enhanced, 97.2 nTPM)
- AZGP1: (tissue enhanced, 3617.4 nTPM)
- B3GNT3 (UDP-GlcNAc:betaGal beta-1,3-N-acetylglucosaminyltransferase 3): (tissue enhanced, 26.3 nTPM)
- B3GNT6: (group enriched, 6.3 nTPM)
- BARX2 (BARX homeobox 2): (tissue enhanced, 123.8 nTPM)
- BHLHA15: (group enriched, 137.4 nTPM)
- BIK: (tissue enhanced, 16.9 nTPM)
- BLM: (tissue enhanced, 7.4 nTPM)
- BPIFA2: (tissue enriched, 6453.2 nTPM)
- BPIFB1: (group enriched, 255.4 nTPM)
- BPIFB2: (tissue enriched, 2419.0 nTPM)
- BPIFB6: (tissue enriched, 3.2 nTPM)
- BSND: (group enriched, 1.4 nTPM)
- C10orf90: (group enriched, 5.7 nTPM)
- C14orf39: (tissue enhanced, 4.4 nTPM)
- C1QTNF3 (C1q and TNF related 3): (tissue enhanced, 49.0 nTPM)
- C2CD4D: (tissue enhanced, 1.7 nTPM)
- C5orf46: (group enriched, 170.7 nTPM)
- C6orf58: (tissue enriched, 2318.7 nTPM)
- C9orf152: (tissue enhanced, 23.9 nTPM)
- CA6: (tissue enriched, 8839.7 nTPM)
- CBR3: (tissue enhanced, 46.3 nTPM)
- CCDC160: (tissue enhanced, 12.3 nTPM)
- CCL28: (tissue enriched, 283.0 nTPM)
- CD164L2: (tissue enhanced, 12.7 nTPM)
- CD44: (tissue enhanced, 469.7 nTPM)
- CEACAM6: (tissue enhanced, 177.8 nTPM)
- CGREF1: (tissue enhanced, 24.5 nTPM)
- CHI3L2 (chitinase 3 like 2): (tissue enhanced, 133.9 nTPM)
- CHRM1 (cholinergic receptor muscarinic 1): (group enriched, 27.1 nTPM)
- CHRM3: (tissue enhanced, 16.5 nTPM)
- CHST9: (tissue enhanced, 12.6 nTPM)
- CLCNKB: (group enriched, 40.2 nTPM)
- CLDN10: (tissue enhanced, 80.8 nTPM)
- CLDN17: (group enriched, 5.5 nTPM)
- CLDN22: (tissue enriched, 6.9 nTPM)
- CLDN8 (claudin 8): (tissue enhanced, 37.8 nTPM)
- CMPK2: (tissue enhanced, 8.0 nTPM)
- CNMD: (group enriched, 6.3 nTPM)
- CNTN5: (tissue enhanced, 1.9 nTPM)
- COL28A1: (tissue enhanced, 17.3 nTPM)
- CRACR2A: (tissue enhanced, 36.4 nTPM)
- CRACR2B: (tissue enhanced, 210.1 nTPM)
- CREB3L1: (tissue enhanced, 79.8 nTPM)
- CRISP3: (group enriched, 2263.8 nTPM)
- CST1: (tissue enriched, 26681.9 nTPM)
- CST2: (tissue enriched, 5624.3 nTPM)
- CST4: (tissue enriched, 27276.5 nTPM)
- CST5: (tissue enriched, 2025.9 nTPM)
- CXCL17 (C-X-C motif chemokine ligand 17): (group enriched, 146.4 nTPM)
- CXCL5: (group enriched, 56.3 nTPM)
- DEFB1: (group enriched, 2947.6 nTPM)
- DEFB103A: (tissue enhanced, 7.6 nTPM)
- DERL3: (tissue enhanced, 34.3 nTPM)
- DMBT1: (group enriched, 487.7 nTPM)
- DNASE2B: (tissue enriched, 160.3 nTPM)
- DTNB: (tissue enhanced, 33.9 nTPM)
- DUSP6: (tissue enhanced, 213.0 nTPM)
- EDN3: (tissue enhanced, 64.3 nTPM)
- EHF: (tissue enhanced, 270.9 nTPM)
- ELAPOR1: (tissue enhanced, 156.2 nTPM)
- ELF5: (group enriched, 138.9 nTPM)
- ENSG00000261793: (tissue enriched, 43.5 nTPM)
- ENSG00000267748: (tissue enhanced, 10.9 nTPM)
- ENSG00000285526: (tissue enhanced, 7.0 nTPM)
- ENTPD3: (tissue enhanced, 20.8 nTPM)
- ERN2: (group enriched, 22.5 nTPM)
- ETV1: (tissue enhanced, 85.2 nTPM)
- FAM25C: (group enriched, 9.5 nTPM)
- FAM25G: (group enriched, 9.5 nTPM)
- FAM3B: (tissue enhanced, 112.4 nTPM)
- FAM3D: (group enriched, 440.9 nTPM)
- FBN3: (tissue enhanced, 4.0 nTPM)
- FCGBP: (tissue enhanced, 87.6 nTPM)
- FDCSP: (group enriched, 7470.4 nTPM)
- FOXC1: (group enriched, 145.6 nTPM)
- FOXI1: (tissue enhanced, 10.8 nTPM)
- FURIN: (tissue enhanced, 207.7 nTPM)
- FUT2: (tissue enhanced, 58.0 nTPM)
- FUT3 (fucosyltransferase 3 (Lewis blood group)): (tissue enhanced, 79.3 nTPM)
- FUT6: (tissue enhanced, 43.9 nTPM)
- FXYD6-FXYD2: (tissue enhanced, 4.2 nTPM)
- GCNT3: (tissue enhanced, 54.3 nTPM)
- GDF5: (tissue enriched, 9.3 nTPM)
- GGT6: (tissue enhanced, 52.6 nTPM)
- GGTA1 (glycoprotein alpha-galactosyltransferase 1 (inactive)): (tissue enhanced, 125.4 nTPM)
- GJC3: (tissue enhanced, 11.6 nTPM)
- GLYATL2: (tissue enhanced, 33.6 nTPM)
- GMDS: (tissue enhanced, 99.4 nTPM)
- GNE (glucosamine (UDP-N-acetyl)-2-epimerase/N-acetylmannosamine kinase): (group enriched, 52.1 nTPM)
- HSD11B2: (group enriched, 245.4 nTPM)
- HTN1: (tissue enriched, 45682.2 nTPM)
- HTN3: (tissue enriched, 127659.8 nTPM)
- HTR3A (5-hydroxytryptamine receptor 3A): (group enriched, 4.8 nTPM)
- IFI44L: (tissue enhanced, 75.8 nTPM)
- IGFL1: (tissue enhanced, 29.5 nTPM)
- IGHA1: (group enriched, 8576.2 nTPM)
- IGHA2: (group enriched, 3590.5 nTPM)
- IGHD: (tissue enhanced, 73.7 nTPM)
- IGHD3-3: (tissue enhanced, 3.5 nTPM)
- IGHJ1: (group enriched, 110.6 nTPM)
- IGHV1-18: (tissue enhanced, 235.9 nTPM)
- IGHV1-24 (immunoglobulin heavy variable 1-24): (tissue enhanced, 71.8 nTPM)
- IGHV1-45: (tissue enhanced, 10.9 nTPM)
- IGHV1-46: (tissue enhanced, 65.7 nTPM)
- IGHV1-69-2: (tissue enhanced, 15.4 nTPM)
- IGHV2OR16-5: (group enriched, 1.3 nTPM)
- IGHV3-15: (group enriched, 174.5 nTPM)
- IGHV3-21: (tissue enhanced, 204.5 nTPM)
- IGHV3-30: (group enriched, 438.6 nTPM)
- IGHV3-35: (group enriched, 7.1 nTPM)
- IGHV3-53: (group enriched, 30.4 nTPM)
- IGHV3-64: (tissue enhanced, 20.7 nTPM)
- IGHV3-74: (tissue enhanced, 100.2 nTPM)
- IGHV3OR16-10 (immunoglobulin heavy variable 3/OR16-10 (non-functional)): (tissue enhanced, 8.4 nTPM)
- IGHV3OR16-13: (tissue enhanced, 7.0 nTPM)
- IGHV3OR16-9: (tissue enhanced, 45.6 nTPM)
- IGHV4-28: (group enriched, 37.4 nTPM)
- IGHV4-39: (tissue enhanced, 243.9 nTPM)
- IGHV5-51: (tissue enhanced, 215.5 nTPM)
- IGKJ1: (group enriched, 1166.2 nTPM)
- IGKJ2: (tissue enhanced, 1138.7 nTPM)
- IGKJ5: (group enriched, 622.9 nTPM)
- IGKV1-27: (tissue enhanced, 171.4 nTPM)
- IGKV1-39: (group enriched, 98.2 nTPM)
- IGKV1-8: (group enriched, 21.1 nTPM)
- IGKV1D-12: (tissue enhanced, 34.3 nTPM)
- IGKV1D-17: (tissue enhanced, 5.4 nTPM)
- IGKV1D-33: (group enriched, 63.1 nTPM)
- IGKV1D-8: (group enriched, 5.2 nTPM)
- IGKV2D-28: (tissue enhanced, 209.7 nTPM)
- IGKV3-7 (immunoglobulin kappa variable 3-7 (non-functional)): (tissue enhanced, 15.0 nTPM)
- IGKV3D-15: (group enriched, 50.8 nTPM)
- IGLC7 (immunoglobulin lambda constant 7): (tissue enhanced, 66.5 nTPM)
- IGLJ1: (group enriched, 32.3 nTPM)
- IGLJ3: (group enriched, 140.5 nTPM)
- IGLL5: (tissue enhanced, 263.6 nTPM)
- IGLV10-54: (group enriched, 238.7 nTPM)
- IGLV2-33: (tissue enhanced, 2.4 nTPM)
- IGLV4-69: (group enriched, 109.6 nTPM)
- IGLV5-37: (group enriched, 11.3 nTPM)
- IGLV5-45 (immunoglobulin lambda variable 5-45): (group enriched, 47.0 nTPM)
- IL19: (group enriched, 6.5 nTPM)
- INSYN2B: (tissue enhanced, 4.9 nTPM)
- IRX1: (tissue enhanced, 15.4 nTPM)
- IRX2: (tissue enhanced, 26.8 nTPM)
- ISG15: (tissue enhanced, 301.0 nTPM)
- ITGB4: (tissue enhanced, 198.1 nTPM)
- ITPRID1 (ITPR interacting domain containing 1): (tissue enhanced, 4.2 nTPM)
- IVL: (group enriched, 84.6 nTPM)
- KCNN4: (tissue enhanced, 119.1 nTPM)
- KLK1: (group enriched, 5169.3 nTPM)
- KLK12: (group enriched, 33.6 nTPM)
- KLK15: (tissue enhanced, 3.7 nTPM)
- KLRG2: (tissue enhanced, 4.1 nTPM)
- KRT19: (tissue enhanced, 772.3 nTPM)
- KRT23: (group enriched, 134.8 nTPM)
- KRT3: (group enriched, 10.0 nTPM)
- KRT7: (tissue enhanced, 952.4 nTPM)
- KRT76: (group enriched, 3.8 nTPM)
- LACRT: (tissue enriched, 12.4 nTPM)
- LCN2: (tissue enhanced, 1266.0 nTPM)
- LHFPL1: (tissue enhanced, 2.7 nTPM)
- LHFPL7: (tissue enhanced, 5.6 nTPM)
- LHX8 (LIM homeobox 8): (tissue enhanced, 1.9 nTPM)
- LMAN1L (lectin, mannose binding 1 like): (group enriched, 19.5 nTPM)
- LMX1B: (tissue enriched, 17.5 nTPM)
- LPO: (tissue enriched, 967.3 nTPM)
- LRATD2: (tissue enhanced, 41.1 nTPM)
- LRRC26: (tissue enriched, 285.7 nTPM)
- LRRC31 (leucine rich repeat containing 31): (tissue enhanced, 5.9 nTPM)
- LRRTM1: (group enriched, 12.1 nTPM)
- LTF: (group enriched, 1063.0 nTPM)
- LTK: (tissue enhanced, 11.1 nTPM)
- LYZ: (tissue enhanced, 21193.7 nTPM)
- MANSC1: (tissue enhanced, 65.5 nTPM)
- MEIS2: (tissue enhanced, 45.2 nTPM)
- MELTF: (tissue enhanced, 67.1 nTPM)
- MGAM2 (maltase-glucoamylase 2 (putative)): (tissue enhanced, 8.1 nTPM)
- MIA: (tissue enhanced, 40.7 nTPM)
- MLPH: (tissue enhanced, 118.7 nTPM)
- MMP27: (tissue enhanced, 1.8 nTPM)
- MMP3: (tissue enhanced, 285.6 nTPM)
- MMP7: (tissue enhanced, 252.5 nTPM)
- MRGPRX3: (tissue enhanced, 2.5 nTPM)
- MUC16: (group enriched, 5.7 nTPM)
- MUC19: (tissue enhanced, 3.1 nTPM)
- MUC5B: (tissue enriched, 2643.1 nTPM)
- MUC7: (tissue enriched, 25571.3 nTPM)
- MX1: (tissue enhanced, 119.6 nTPM)
- MYBPH: (tissue enhanced, 17.1 nTPM)
- NCALD: (tissue enhanced, 94.5 nTPM)
- NCMAP: (tissue enhanced, 7.3 nTPM)
- NDRG2: (tissue enhanced, 1953.8 nTPM)
- NECTIN4: (group enriched, 32.2 nTPM)
- NEURL3: (group enriched, 28.5 nTPM)
- NKX2-3: (group enriched, 14.3 nTPM)
- NKX2-6: (group enriched, 1.5 nTPM)
- NUCB2: (tissue enhanced, 478.3 nTPM)
- NXPE2: (group enriched, 20.0 nTPM)
- NXPE4: (group enriched, 72.7 nTPM)
- OAS1 (2'-5'-oligoadenylate synthetase 1): (tissue enhanced, 85.6 nTPM)
- OAS2: (tissue enhanced, 63.3 nTPM)
- OAS3: (tissue enhanced, 26.2 nTPM)
- ODAM: (tissue enriched, 320.4 nTPM)
- OPRPN: (tissue enriched, 145.4 nTPM)
- OR5G3: (group enriched, 2.3 nTPM)
- OTX1: (group enriched, 17.4 nTPM)
- OVOL2: (tissue enhanced, 6.7 nTPM)
- PABPC1: (tissue enhanced, 1212.8 nTPM)
- PABPC1L2B: (tissue enhanced, 1.7 nTPM)
- PAX3: (tissue enhanced, 4.2 nTPM)
- PAX9: (tissue enhanced, 48.8 nTPM)
- PERP: (group enriched, 274.1 nTPM)
- PHLDA1: (tissue enhanced, 149.9 nTPM)
- PIGR: (tissue enhanced, 1544.3 nTPM)
- PIK3AP1: (tissue enhanced, 69.4 nTPM)
- PIP: (tissue enriched, 17175.0 nTPM)
- PLA2R1: (tissue enhanced, 36.8 nTPM)
- PLCB4: (tissue enhanced, 47.7 nTPM)
- PLEKHS1: (group enriched, 40.2 nTPM)
- PLPP2: (tissue enhanced, 103.7 nTPM)
- PRB1: (tissue enriched, 5973.3 nTPM)
- PRB2: (tissue enriched, 11382.0 nTPM)
- PRB3: (tissue enriched, 13016.8 nTPM)
- PRB4: (tissue enriched, 3431.2 nTPM)
- PRH1: (group enriched, 222.9 nTPM)
- PRH2: (tissue enriched, 21601.6 nTPM)
- PRR27: (tissue enriched, 1039.5 nTPM)
- PRR4: (tissue enriched, 6404.5 nTPM)
- PRSS22: (tissue enhanced, 25.9 nTPM)
- PRSS8: (tissue enhanced, 231.3 nTPM)
- PTCH2 (patched 2): (tissue enhanced, 70.9 nTPM)
- PYCR1: (tissue enhanced, 114.0 nTPM)
- RARRES1: (tissue enhanced, 172.7 nTPM)
- RASAL1: (tissue enhanced, 26.2 nTPM)
- RASSF10: (tissue enhanced, 4.3 nTPM)
- RNASE8: (tissue enriched, 51.7 nTPM)
- RSAD2: (tissue enhanced, 19.7 nTPM)
- SACK1E: (tissue enhanced, 28.6 nTPM)
- SAMD13: (tissue enhanced, 16.5 nTPM)
- SCGB1C1: (tissue enhanced, 1.0 nTPM)
- SCGB3A1 (secretoglobin family 3A member 1): (group enriched, 829.3 nTPM)
- SCNN1A: (tissue enhanced, 149.7 nTPM)
- SENP1: (tissue enhanced, 30.5 nTPM)
- SH3BGRL2: (tissue enhanced, 152.3 nTPM)
- SH3BP4: (tissue enhanced, 78.6 nTPM)
- SIDT1: (tissue enhanced, 10.2 nTPM)
- SIX1 (SIX homeobox 1): (tissue enhanced, 48.1 nTPM)
- SIX2: (tissue enhanced, 19.9 nTPM)
- SIX4: (group enriched, 6.5 nTPM)
- SLC12A2: (tissue enhanced, 71.2 nTPM)
- SLC13A2: (group enriched, 45.4 nTPM)
- SLC16A14: (tissue enhanced, 17.5 nTPM)
- SLC26A9: (group enriched, 68.3 nTPM)
- SLC31A2: (tissue enhanced, 385.7 nTPM)
- SLC35F2: (tissue enhanced, 35.2 nTPM)
- SLC37A2: (tissue enhanced, 74.4 nTPM)
- SLC39A8: (tissue enhanced, 44.9 nTPM)
- SLC4A11: (group enriched, 68.1 nTPM)
- SLC5A5: (group enriched, 60.7 nTPM)
- SLC6A14 (solute carrier family 6 member 14): (tissue enhanced, 20.2 nTPM)
- SLC9A1: (tissue enhanced, 72.1 nTPM)
- SLCO1A2: (tissue enhanced, 14.6 nTPM)
- SLFN13: (tissue enhanced, 30.6 nTPM)
- SLITRK5: (tissue enhanced, 9.2 nTPM)
- SLITRK6: (tissue enhanced, 26.2 nTPM)
- SLPI: (group enriched, 14071.9 nTPM)
- SMCO4: (tissue enhanced, 184.0 nTPM)
- SMIM22: (tissue enhanced, 126.4 nTPM)
- SMIM33 (small integral membrane protein 33): (tissue enhanced, 2.8 nTPM)
- SMR3A: (tissue enriched, 56.2 nTPM)
- SMR3B: (tissue enriched, 204297.4 nTPM)
- SOX10: (group enriched, 105.2 nTPM)
- SOX9: (tissue enhanced, 75.5 nTPM)
- SPDEF: (tissue enhanced, 110.2 nTPM)
- SPINK6: (tissue enhanced, 8.9 nTPM)
- SRARP: (tissue enhanced, 2.8 nTPM)
- STATH: (tissue enriched, 8578.0 nTPM)
- SVOPL: (tissue enhanced, 5.0 nTPM)
- SYT7: (tissue enhanced, 53.7 nTPM)
- TACSTD2 (tumor associated calcium signal transducer 2): (tissue enhanced, 585.3 nTPM)
- TAS1R3 (taste 1 receptor member 3): (group enriched, 7.4 nTPM)
- TBC1D24: (tissue enhanced, 15.5 nTPM)
- TCN1: (tissue enriched, 816.7 nTPM)
- TENT5A: (group enriched, 98.3 nTPM)
- TESC: (tissue enhanced, 310.5 nTPM)
- TFCP2L1: (tissue enhanced, 92.0 nTPM)
- TFF3: (group enriched, 533.9 nTPM)
- TLX1 (T cell leukemia homeobox 1): (group enriched, 15.6 nTPM)
- TMED3: (tissue enhanced, 386.0 nTPM)
- TMEM200C: (tissue enhanced, 5.5 nTPM)
- TMEM213: (group enriched, 49.2 nTPM)
- TMEM61: (tissue enhanced, 18.4 nTPM)
- TMPRSS5 (transmembrane serine protease 5): (group enriched, 9.5 nTPM)
- TNFRSF11A: (tissue enhanced, 23.7 nTPM)
- TNFRSF19: (tissue enhanced, 52.1 nTPM)
- TPD52L1: (tissue enhanced, 281.1 nTPM)
- TRAJ57: (group enriched, 7.0 nTPM)
- TRPV6: (tissue enhanced, 65.3 nTPM)
- VSIG10L: (tissue enhanced, 24.9 nTPM)
- VWDE: (tissue enhanced, 2.8 nTPM)
- WFDC2: (tissue enhanced, 1869.1 nTPM)
- WNT5A: (tissue enhanced, 32.4 nTPM)
- WWC1: (tissue enhanced, 134.1 nTPM)
- XBP1: (tissue enhanced, 792.7 nTPM)
- ZG16B: (tissue enriched, 80766.9 nTPM)

Gene class: Elevated expression in salivary gland (tissue)
